Structure: vagal ganglion 1
Species: Danio rerio
Database: Alliance of Genome Resources curated wild-type expression
Identifier: ZFA:0001302
Synonyms: gX1; nodose ganglion 1
Parent terms: is a vagal ganglion
Aspect: zebrafish anatomy

Genes expressed here (20):
- cadm4 (cell adhesion molecule 4): (Hatching:Long-pec, RNA in situ) PMID:18095341
- neurog1 (neurogenin 1): (Pharyngula:Prim-25, RNA in situ) PMID:16077091
- gfra1a (gdnf family receptor alpha 1a): (Hatching:Long-pec, RNA in situ) PMID:14660438
- neurod1 (neuronal differentiation 1): (Pharyngula:Prim-15, RNA in situ) PMID:16077092; (Larval:Protruding-mouth, RNA in situ) PMID:16077092; 3 more
- phox2bb (paired like homeobox 2Bb): (Pharyngula:Prim-25, RNA in situ) PMID:16077091; (Pharyngula:Prim-25, RNA in situ) PMID:17215310; 4 more
- elavl3 (ELAV like RNA binding protein 3): (Pharyngula:Prim-15, immunohistochemistry) PMID:17279575; (Hatching:Long-pec, immunohistochemistry) PMID:17279575
- pcsk1nl (proprotein convertase subtilisin/kexin type 1 inhibitor, like): (Hatching:Long-pec, RNA in situ) PMID:18948394
- drgx (dorsal root ganglia homeobox): (Hatching:Long-pec, RNA in situ) PMID:17045851; (Larval:Protruding-mouth, RNA in situ) PMID:17045851
- cadm1a (cell adhesion molecule 1a): (Hatching:Long-pec, RNA in situ) PMID:18095341
- pax2a (paired box 2a): (Pharyngula:Prim-25, RNA in situ) PMID:17215310; (Pharyngula:Prim-5, RNA in situ) PMID:17215310; 3 more
- cadm2a (cell adhesion molecule 2a): (Hatching:Long-pec, RNA in situ) PMID:18095341
- cadm3 (cell adhesion molecule 3): (Hatching:Long-pec, RNA in situ) PMID:18095341
- cdh4 (cadherin 4, type 1, R-cadherin (retinal)): (Hatching:Long-pec, immunohistochemistry) PMID:17279575
- p2rx2 (purinergic receptor P2X, ligand-gated ion channel, 2): (Hatching:Pec-fin, RNA in situ) PMID:17868657
- entpd3 (ectonucleoside triphosphate diphosphohydrolase 3): (Hatching:Pec-fin, RNA in situ) PMID:17868657
- phox2a (paired like homeobox 2A): (Hatching:Long-pec, RNA in situ) PMID:17195184; (Pharyngula:Prim-15, RNA in situ) PMID:21215261; 3 more
- foxi1 (forkhead box i1): (Segmentation:20-25 somites, RNA in situ) PMID:17215310
- gfra2a (GDNF family receptor alpha 2a): (Hatching:Long-pec, RNA in situ) PMID:14660438
- cdh6 (cadherin 6): (Hatching:Long-pec, RNA in situ) PMID:17279575
- trpa1b (transient receptor potential cation channel, subfamily A, member 1b): (Larval:Day 5, RNA in situ) PMID:18829968
